Relations of Homo sapiens SLC22A23 in MSigDB transcription factor motif sets, through Pathway Commons

SLC22A23 has its expression controlled by LEF1; STAT5A.